Organism: Drosophila melanogaster
Source: FlyEnrichr library KEGG 2019
Set type: genes taking part in a curated pathway

Genes (24):
- C1GalTA (Core 1 Galactosyltransferase A)
- CG10000 (uncharacterized protein)
- CG2975 (uncharacterized protein)
- CG2983 (uncharacterized protein)
- CG3119 (uncharacterized protein)
- CG31776 (uncharacterized protein)
- CG34056 (uncharacterized protein)
- CG34057 (uncharacterized protein)
- CG34451 (uncharacterized protein)
- CG34452 (uncharacterized protein)
- CG7304 (uncharacterized protein)
- CG7579 (uncharacterized protein)
- CG8708 (uncharacterized protein)
- Pgant1 (Polypeptide N-Acetylgalactosaminyltransferase 1)
- Pgant2 (Polypeptide N-Acetylgalactosaminyltransferase 2)
- Pgant3 (Polypeptide N-Acetylgalactosaminyltransferase 3)
- Pgant35A (Polypeptide N-acetylgalactosaminyltransferase 35A)
- Pgant4 (Polypeptide N-Acetylgalactosaminyltransferase 4)
- Pgant5 (Polypeptide N-Acetylgalactosaminyltransferase 5)
- Pgant6 (Polypeptide N-Acetylgalactosaminyltransferase 6)
- Pgant7 (Polypeptide N-Acetylgalactosaminyltransferase 7)
- Pgant8 (Polypeptide N-Acetylgalactosaminyltransferase 8)
- Pgant9 (Polypeptide N-Acetylgalactosaminyltransferase 9)
- tgy (twiggy)

Gene list: Mucin type O-glycan biosynthesis
